# autosomal dominant intellectual developmental disorder 59

Organism: Rattus norvegicus
Source: Rat Genome Database disease ontology annotations
Evidence codes: ISO sequence orthology

An autosomal dominant intellectual developmental disorder that has material basis in heterozygous mutation in the CAMK2G gene on chromosome 10q22.

Genes annotated directly (1):
- Camk2g (calcium/calmodulin-dependent protein kinase II gamma): ISO from OMIM; ISO from ClinVar PMID:25741868

Identifier: DOID:0061033
Synonyms: autosomal dominant mental retardation 59; intellectual developmental disorder 59; MRD59
Parent terms: is a autosomal dominant intellectual developmental disorder
